Organism: Mus musculus
Source: CellMarker 2.0
Tissue: Cerebral organoid
Condition: normal

Marker genes (4):
- Sox2 (SRY (sex determining region Y)-box 2): experiment (PMID 30858616)
- Hes1 (hes family bHLH transcription factor 1): experiment (PMID 30858616)
- Vim (vimentin): experiment (PMID 30858616)
- Pax6 (paired box 6): experiment (PMID 30858616)

Cell type: Neural progenitor cell, Cerebral organoid
Cell Ontology: CL:0011020
Papers: Altered neuronal migratory trajectories in human cerebral organoids derived from individuals with neuronal heterotopia. Nature medicine 2019 (PMID 30858616)
